Transcription factor: HOXC10 (homeobox C10)
Species: Homo sapiens
Database: ChEA3 tissue library, prostate
Content: genes co-expressed with the factor in samples of this tissue

Co-expressed genes (300):
TUBB2B, HMX2, MATK, HEPACAM2, HOXC11, NOXO1, HMX3, LIN28B, CORO2B, POU2AF2, NRTN, RGS21, USH1C, CENPV, IGHV5-78, GUCA1A, PSD2, IRAG2, BMX, RCOR2, HSPA2, GNG13, RGS13, KCNJ4, POU2F3,
RSPO4, TRPM5, OLIG1, PIK3R5, DAZ2, RBM38, ALKAL1, RP11-330H6.5, KCNB2, MYBPC2, GNAT3, HOXC5, UCP2, AVPR2, TLX3, CNR1, SPIB, DRD5, DGKI, DRD5P2, COL9A3, DRD5P1, DPYSL5, AVIL, DMRT3,
NKAIN1P1, CH17-13I23.2, DMRTB1, MFNG, HTR3E, PRSS29P, IL17RB, APOBEC1, USP41P, HLA-DPB2, TSPAN12, CNPY1, CCNP, MYCN, WSCD1, KCNH3, SH2D6, ATP2A3, OVOL3, OLIG2, RP11-529A4.12, CLPSL2, NMU, PITX3, RP11-763B22.7,
CNTN6, LZTS1, H1-9P, SCN3A, ANP32E, BNIP5, CHAT, TMEM108, HCK, CPB1, RP11-746P2.3, CLRN3, AC104073.1, PDCL2, VIL1, FADS2B, DAZ1, ISM2, MACROH2A2, PLA2G4A, HOXA1, ALOX5, LRRC61, CCL25, ZBED10P,
VAV1, CCKBR, KCNG2, UBE2QL1, CRB3P1, CNIH2, UCHL1, OGDHL, ADORA1, DPYSL3, GFY, RP11-118B18.3, NCF4, GRAMD1B, SMTNL2, TMT1B, AKR1B1, RP11-546B8.6, ZNF280A, NUS1P2, KCNIP4, HOXA2, PIMREG, PAFAH1B3, PVR,
RAB33A, RASGEF1A, CDC25B, TFDP1, PYY, ARHGEF19, PLEKHJ1, STMN1, HOXA4, TMEFF1, PRDM13, PXMP2, TUBA1A, IGFBPL1, LRFN4, RARRES2P11, PDE2A, BIK, CSK, KRAS, ARHGAP4, VWDE, TCF15, TAMALIN, TOMM40,
AC255093.1, PLCB2, MIR9-1HG, HOXA3, RP11-540B6.2, CA11, RP11-178C3.8, NKX2-5, GFI1B, SOX2, YBX2, SMARCD1, ESPL1, TPGS2, OLFM3, NKX2-4, XK, GLDC, GRIN2D, SPINDOC, PNMA2, ERLEC1P1, TLX1, IGKV3D-7, HDGF,
PRSS41, CPSF4, PAK6, PCDHA2, CDRT15P14, PCDHB6, RP11-187C18.3, RP11-345F18.1, TCF3, BAX, GABRB2, TAS2R2, HNRNPUL1, ASPNAT, MYRF, PEG10, TRAF7, NFE2, LIG1, NEUROG1, GTF3C5, KIRREL2, IQSEC2, SLC39A1, SLC4A2,
FOXO1B, HNRNPAB, CGB2, MFSD6L, DDX43P3, TTYH1, SHISA7, OPCML, SLC6A6, SGCE, IQGAP3, NAT14, ASIC1, LAPTM4B, AC010091.1, SARS2, SYNGR3, SSX9P, RIBC2, ITPA, TNNI3, PRSS21, TMPRSS5, LIMD2, LMNB2,
TMUB1, UHRF1, AIFM3, NDUFB8, ILF2, GNB3, MYL6B, CILP2, CCND1, PRTFDC1, PRR15, CTBP2P6, CTDNEP1, NRM, PPM1G, QNG1, CTBP2P4, CGN, RP11-402P6.15, SNRPF, YY1, SLITRK6, COCH, AF277315.13, POLD1,
ZNF48, DNAAF5, ACTG1P22, RP11-834C11.12, GUCY2D, C16orf86, OR1F1, CTAG1B, EXOSC5, LSM7, TM4SF5, FAM50B, RP11-535M15.2, SULT4A1, DNPH1, LANCL3, AURKB, PIP5K1A, CARM1, PLEKHG4, BARHL2, INSM1, PLAAT1, EIF5A, LINGO1,
CTAG1A, SMC1B, HORMAD2, PON1, SYK, WDR18, IGHV7-81, GIT1, BCAT1, CTD-2545M3.6, ALDH3A2, RBM8A, SV2A, DUT, APEX1, B4GALNT1, HNRNPA1, WASF1, SSX2, RP11-111F5.2, GABRB1, MLNR, CKS1B, PPY2P, MAGEC2
